# vesicle scission

Organism: Drosophila melanogaster
Source: Gene Ontology annotations
Aspect: biological process
Evidence codes: IGI genetic interaction; IMP mutant phenotype

The membrane scission process that is the final step in the formation of a vesicle, leading to separation from its parent membrane. Vesicle scission involves the constriction of a neck-forming protein complex, consisting e.g. of dynamin, around the budded membrane, leading to vesicle closure during its separation from the parent membrane.

Genes annotated directly (1):
- Torsin (torsin): involved in, IMP (part of nuclear envelope budding) PMID:23583177; IGI with wash (part of nuclear envelope budding) PMID:32503943

Identifier: GO:0099050
Parent terms: is a membrane fission
